actin filament bundle
Drosophila melanogaster, Gene Ontology annotations

An assembly of actin filaments that are on the same axis but may be oriented with the same or opposite polarities and may be packed with different levels of tightness.

Identifier: GO:0032432
Parent terms: is a cellular anatomical structure; part of actin cytoskeleton
Child terms with annotated genes: contractile actin filament bundle (11)
Aspect: cellular component
Evidence codes: IBA biological aspect of ancestor; IDA direct assay

Genes annotated directly (3):
- Fim (Fimbrin): is active in, IBA
- jv (javelin): colocalizes with, IDA PMID:21930794
- kst (karst): colocalizes with, IDA PMID:19884309

Further genes annotated to more specific terms (11):
Zasp67 Zasp66 bnk Zasp52 DCTN4-p62 CG42319 pigs Pldn Zyx Naus Tm1
